mammary gland epithelium development
Homo sapiens, Gene Ontology annotations

The process whose specific outcome is the progression of the mammary gland epithelium over time, from its formation to the mature structure. The mammary gland is a large compound sebaceous gland that in female mammals is modified to secrete milk.

Identifier: GO:0061180
Synonyms: breast epithelium development
Parent terms: is a epithelium development; part of mammary gland development
Child terms with annotated genes: mammary gland epithelial cell proliferation (2); mammary gland duct morphogenesis (5); mammary gland epithelial cell differentiation (9)
Aspect: biological process
Evidence codes: IEP expression pattern; ISS sequence or structural similarity

Genes annotated directly (5):
- WNT4 (Wnt family member 4): involved in, IEP PMID:8168088
- JAK2 (Janus kinase 2): involved in, ISS
- WNT7B (Wnt family member 7B): involved in, IEP PMID:8168088
- WNT2 (Wnt family member 2): involved in, IEP PMID:8168088
- WNT3 (Wnt family member 3): involved in, IEP PMID:8168088

Further genes annotated to more specific terms (14):
- FGFR2 (fibroblast growth factor receptor 2)
- IRF6 (interferon regulatory factor 6)
- ZNF703 (zinc finger protein 703)
- EPHA2 (EPH receptor A2)
- LATS1 (large tumor suppressor kinase 1)
- AKT1 (AKT serine/threonine kinase 1)
- CSF1R (colony stimulating factor 1 receptor)
- ID2 (inhibitor of DNA binding 2)
- AKT2 (AKT serine/threonine kinase 2)
- LBH (LBH regulator of Wnt signaling pathway)
- FOXB1 (forkhead box B1)
- ERBB4 (erb-b2 receptor tyrosine kinase 4)
- SCRIB (scribble planar cell polarity protein)
- PERP (p53 apoptosis effector related to PMP22)
